Organism: Homo sapiens
Source: Enrichr library ProteomicsDB 2020
Set type: proteins with high abundance in a cell line or tissue by mass spectrometry
Resource: https://www.proteomicsdb.org/

Genes (368):
USP34, MYG1, DEPTOR, PCK2, EPN3, ABAT, GNS, GFUS, HINT3, PXMP4, MDH2, RPS24, PON2, TMEM205, RPL21, GDI2, PPT1, ASS1, GALNT7, HEATR6, LMAN2, MANSC1, SLC26A6, FDXR, QSOX1,
PSMB5, CTSA, CRIP1, TRERF1, KRT7, DCAF7, PRKAB2, PCBD2, RAC1, TNRC18, RPS3, TSLIG3C, IPO4, RBKS, MRPL51, TM9SF3, RAB3A, MTCH2, EPHB3, HIGD1A, RABAC1, ETFA, INPP4B, RPL7A, BSCL2,
TTC21B, PAFAH1B2, SLC27A3, LAMTOR1, MUC1, OTUB1, ZBTB7B, HDHD3, SACK1H, GSTM3, AHDC1, SLC52A2, EPS8L1, GDPD3, QPRT, CDC42SE1, TUBB4A, LXN, LMTK2, GLB1, SSH3, SLC67A1, EEF1B2, CYP1B1, SLC3A2,
ASNS, TM9SF2, SYPL1, SIK2, TCP1, CRABP2, MGST3, KATNAL2, PHF21A, THEM6, ISOC1, SULT2B1, ERBB2, EEF1A2, RTKN, C6orf89, DNAH10, UBQLN4, TSPAN13, BPNT1, PICK1, FCER1G, ISCA2, ESPN, FAM8A1,
HACL2, ACSF2, VARS1, MCCC2, UBE2Z, ASAH1, FKBP4, TBX3, ACADSB, GPRC5C, VPS13B, CDS1, NARS1, ZBTB2, XYLT2, ANKRD40, ADAT1, NHERF1, PLXNA2, RPS23, GYG1, ACOT13, SDC1, NPEPPS, LATS1,
ABCA13, DCXR, CASKIN2, TSPAN1, PPP2R5C, ABCC5, LYPLAL1, PDXK, CSPP1, STARD13, HMOX2, BCAS1, LLGL2, PPIC, BAZ1A, TMCO1, TXNDC5, PFN1, TMEM70, ARHGAP1, PRODH, ISOC2, SELENBP1, ADAM15, PYCR1,
AZGP1, MRPL4, DERL1, ABHD11, MRPS25, RPL13A, STC2, RGL2, MAL2, GGPS1, PYGM, CLIC3, CRTC2, SDSL, ST14, GAA, TPD52L2, PRR14L, DDT, VDAC1, TLR7, ALAD, IFITM3, DEGS1, FBXO11,
CYB561, ERMP1, UGDH, GET3, PRRC1, CADPS2, TPD52, CDR2L, ABCC3, MB, OSTC, TSPYL2, CASZ1, CA12, ARFGEF3, SCAMP1, UNG, MOCS2, ATP5MF, NIPSNAP1, SLC25A1, EBAG9, SCCPDH, SNX14, ADISSP,
ALDH6A1, TUBAL3, GTF2IRD1, DAP3, ATP6AP1, DHRS13, HMGB3, TMED2, PNP, PRMT6, INTS5, CALML5, RNF139, RPL3, PDPK1, TMED7, NR2F6, POLI, TSEN34, SERPINA7, REST, RAB3D, LLPH, ATIC, ATP5MG,
USP37, BCOR, GSTK1, CEACAM6, XPNPEP3, CERS2, CLTC, ATP10B, HSP90AA4P, AP1S1, EPB41L5, PAFAH1B3, PFDN6, PGRMC1, MGST1, MT-ATP6, BSPRY, UQCRC2, GRHL2, ATP5F1B, STX16, RPL36, SULT1A1, SLC5A6, TPCN1,
PTRH2, RPL9P8, APPBP2, FAAP100, TAB2, STIM2, CRAT, USP40, SGSM3, FOXA1, SPATA20, SLC35B1, SREBF2, PROM2, SERPINF1, RAC3, EPHA1, NRBP1, PIGN, MIMS2, CLN3, MZT2B, ERP29, DHCR24, PSMA5,
EEF1G, TMEM181, VPS45, RPL24, DOP1B, TNRC6C, NRAS, SQLE, HSPB8, ST3GAL1, LARP6, SMAD1, AGTRAP, HID1, CBFA2T2, MLPH, PSMB3, SLC31A1, EVI5, RALB, SENP6, HSCB, ALG12, EPC1, GCAT,
RPS15A, ATOX1, FLAD1, TMEM62, GRB7, TRPS1, PHB2, RPS2, HSPB1, GALNT3, PKIB, RPS4X, RPS6KB1, CEACAM5, RPLP0, ELAPOR1, RPL5, PHF12, ROS1, RUSC1, GNPNAT1, NDUFB9, ARHGAP39, VMP1, MOCS3,
BARD1, IARS2, RNASET2, ACTBL2, PSMB2, EMC3, NDEL1, PPDPF, SLC39A6, G6PD, RAB14, AGR2, CRIP2, LRRC8E, PRDX5, RUNDC1, RPS26, FASN, ATP5PO, TPD52L1, COMT, CNIH4, HSD17B12, SLC25A10, SLC27A4,
TRMU, RPL14, CORO1B, FAHD1, COPA, MSRB2, LYST, CSNK1A1, RAB17, LRRC59, PSMD5, KDM6A, PRMT1, USP32, ALDH4A1, GLT8D1, GORASP1, ITGB8

Gene list: Breast HCC-2218 PDB:200004 HCC2218 R2-1
